unmodified histone reader activity
Mus musculus, Gene Ontology annotations

A histone reader that specifically binds either to an unmodified histone.

Identifier: GO:0140063
Parent terms: is a histone reader activity
Aspect: molecular function
Evidence codes: IEA electronic annotation; ISO sequence orthology

Genes annotated directly (1):
- Brd1 (bromodomain containing 1): enables, IEA; ISO
